ZNF888 (Homo sapiens): relations recorded in curated interaction databases

ZNF888 interacts with NOTCH2 (BioGRID) [PMID 33961781]; RNF113A (BioGRID) [PMID 35819319]; RPL11 (BioGRID) [PMID 33961781]; RPL23A (BioGRID) [PMID 33961781]; TRIM28 (BioGRID) [PMID 33961781]; VIM (IntAct/BioGRID) [PMID 30021884]; ZNF324B (IntAct/BioGRID) [PMID 28514442]; ZNF354C (IntAct/BioGRID) [PMID 28514442, 33961781]; ZNF691 (BioGRID) [PMID 33961781].